Organism: Homo sapiens
Source: Alliance of Genome Resources disease annotations
Evidence codes: IAGP association of genotype and phenotype

Associated genes (2):
- CAV3 (caveolin 3): implicated, IAGP
- ANO5 (anoctamin 5): implicated, IAGP PMID:23055322

Disease: isolated elevated serum creatine phosphokinase levels
An inherited metabolic disorder characterized by elevated serum creatine kinase levels in the absence of muscle weakness or other symptoms that has material basis in in some cases in heterozygous mutation in the CAV3 gene on chromosome 3p25.3.
Identifier: DOID:0111338
Synonyms: CPK, ELEVATED SERUM; Creatine Phosphokinase, Elevated Serum; idiopathic hyperCKemia; isolated hyperCKemia
Parent terms: is a autosomal dominant disease; is a inherited metabolic disorder
